Organism: Homo sapiens
Source: miEAA, NPInter mature

microRNAs (9):
hsa-miR-217-5p, hsa-miR-129-5p, hsa-miR-450a-1-3p, hsa-miR-374a-3p, hsa-miR-374b-3p, hsa-miR-7-2-3p, hsa-miR-382-5p, hsa-miR-218-1-3p, hsa-miR-375-3p

microRNA set: NONHSAG049896
